vestigial tail
Mus musculus, Mouse Genome Informatics, Mammalian Phenotype annotations of single-gene genotypes

a trace or rudimentary caudal structure, often a short boneless filament; the degenerated remains of any tail structure

Identifier: MP:0002632
Parent terms: is a abnormal tail morphology

Genes whose perturbation gives this phenotype (10):
- Nog (noggin): Nog<tm1Amc>/Nog<tm1Amc> PMID:9585504; Nog<tm1Amc>/Nog<tm1Amc> PMID:16598734
- T (brachyury, T-box transcription factor T): T<c-2H>/T<+>
- Wnt5a (WNT family member 5A): Wnt5a<tm1Amc>/Wnt5a<tm1Amc> PMID:10021340
- Dvl2 (dishevelled segment polarity protein 2): Dvl2<tm1Awb>/Dvl2<tm1Awb> PMID:12421720
- Mesp2 (mesoderm posterior 2): Mesp2<tm1Ysa>/Mesp2<tm1Ysa> PMID:9242490
- Axd (axial defects): Axd/Axd PMID:21262862
- pr (porcine tail): pr/pr
- Gt(ROSA)26Sor (gene trap ROSA 26, Philippe Soriano): Gt(ROSA)26Sor<tm1(DTA)Riet>/Gt(ROSA)26Sor<tm1(DTA)Riet> PMID:16791847
- Rf (rib fusion): Rf/Rf
- Wnt3a (WNT family member 3A): Wnt3a<vt>/Wnt3a<vt> PMID:14832454; Wnt3a<vt>/Wnt3a<vt>; Wnt3a<vt>/Wnt3a<vt> PMID:8595882
